Sox100B
Drosophila melanogaster, GTRD 18.06

Method: at least one ChIP-seq meta-cluster of the factor in the promoter, -1000 to +100 bp from the transcription start site

Bound genes (21):
- Alp12 (Alkaline phosphatase 12)
- CG13085 (uncharacterized protein)
- CG14965 (uncharacterized protein)
- CG32115 (uncharacterized protein)
- CG5541 (uncharacterized protein)
- Chchd2 (Coiled-coil-helix-coiled-coil-helix domain containing 2)
- dnc (dunce)
- for (foraging)
- Hsp83 (Heat shock protein 83)
- jp (junctophilin)
- Kal1 (Kallmann syndrome 1)
- lncRNA:CR31840 (long non-coding RNA:CR31840)
- lncRNA:CR34335 (long non-coding RNA:CR34335)
- lncRNA:CR42657 (long non-coding RNA:CR42657)
- nej (nejire)
- org-1 (optomotor-blind-related-gene-1)
- Pax (Paxillin)
- RpS5a (Ribosomal protein S5a)
- Spn (Spinophilin)
- Toll-7 (Toll-7)
- Tsp5D (Tetraspanin 5D)
